# Irf8 (interferon regulatory factor 8) (part 5 of 5)

Organism: Mus musculus
Source: UniBind robust binding sites
Method: ChIP-seq peaks with a well-placed motif match, within 1000 bases of a transcription start site; from most of the collection's experiments

Genes with a site, most supported first, continued:
Hsp90ab1, Gm17080, Gm25008, F630040K05Rik, 4930542M03Rik, Dlk2, Zfp318, Mrpl2, Klc4, Mea1, Klhdc3, Ubr2, AI661453, Cimip3, Gm20517, Bysl, Med20, Gm21981, Trem5, Gm45330, Dazl, Plcl2, Kat2b, Zfp959, Zfp119b,
Sh3gl1, Tnfaip8l1, Dpp9, Dus3l, Rfx2, Mllt1, Dennd1c, Dreh, Vapa, Ankrd12, ENSMUSG00000073374, ENSMUSG00000097282, ENSMUSG00000117315, Smchd1, ENSMUSG00000117096, Dpy30, Slc30a6, Ttc27, Eif2ak2, Cdc42ep3, Gm17315, Cyp1b1, Atl2, Gm6552, Gemin6,
Sos1, ENSMUSG00000117375, Thumpd2, Cox7a2l, Gm19696, Ppm1b, 1110020A21Rik, ENSMUSG00000117361, ENSMUSG00000117414, Foxn2, Nrxn1, Gm20939, Gm23102, ENSMUSG00000103138, Mpp7, Gm18763, Wac, ENSMUSG00000117505, Thoc1, Esco1, Gprasp3, Lama3, Cabyr, Zfp521, Ss18,
Taf4b, Rnf125, Rnf138, ENSMUSG00000117504, Zfp397, Zscan30, Zfp24, Galnt1, Rmp24, Rprd1a, Slc39a6, Elp2, Tpgs2, AW554918, Bin1, Apc, Gm10548, Brd8, Kif20a, Cdc25c, ENSMUSG00000097755, Kdm3b, Egr1, Matr3, Smim33,
Ube2d2a, Gm41693, ENSMUSG00000118358, Ndufa2, Ik, Wdr55, Pcdhb2, Pcdhgc4, Fchsd1, Gnpda1, Arhgap26, Gm15334, Gm15336, Nr3c1, Gm50409, Cdo1, Dmxl1, Srfbp1, Snx24, Zfp608, Gm4221, Phax, Aldh7a1, Gm50283, Marchf3,
ENSMUSG00000089285, Gm4841, Dctn4, ENSMUSG00000080779, Adrb2, Gm9949, Htr4, Gm50368, Oacyl, Gm50118, Mir694, Gm50143, Impa2, Tubb6, Afg3l2, Rnmt, Mims1, Smad4, BC031181, Gm50313, Smad7, Gm20544, Hdhd2, Pias2, Atp5f1a,
Haus1, Ctdp1, Nfatc1, Gm47272, ENSMUSG00000117717, 4930445N18Rik, Gm30889, Tshz1, Cndp2, ENSMUSG00000109923, Cpt1a, ENSMUSG00000117739, Kmt5b, Cabp2, Aip, Tmem134, ENSMUSG00000097233, ENSMUSG00000093346, Ankrd13d, Grk2, Syt12, Sptbn2, Rbm4, Actn3, Zdhhc24,
Gm54420, Slc29a2, B4gat1, Gm50388, Pacs1, Sart1, ENSMUSG00000117959, 4930481A15Rik, Fosl1, Mus81, Ovol1, ENSMUSG00000117861, Ap5b1, Rnaseh2c, Znrd2, Gm50387, Ltbp3, Gm37376, ENSMUSG00000043488, Neat1, ENSMUSG00000098974, ENSMUSG00000098986, Snx15, Arl2, Cdc42bpg,
Esrra, Gpr137, Bad, Fkbp2, Stip1, Zfta, Fads2, Mir6993, Sdhaf2, Cpsf7, Tmem216, Tmem138, Cyb561a3, Vps37c, A430093F15Rik, Tmem109, Gm336, ENSMUSG00000099757, Gm26183, Gm25443, Patl1, Carnmt1, C730002L08Rik, Cemip2, Ptar1,
Tjp2, Fxn, Pabir1, Zng1, Gm50378, D930032P07Rik, Gm9895, Rcl1, Plgrkt, ENSMUSG00000117964, Ric1, Brd10, Gm50373, Lipn, Stambpl1, Fas, Lipa, Hectd2, ENSMUSG00000087579, Tnks2, Fgfbp3, Exoc6, Cep55, ENSMUSG00000069554, Tbc1d12,
Sorbs1, Gm16027, Entpd1, Ccnj, Zdhhc16, Exosc1, Hoga1, Pi4k2a, Avpi1, Gm16541, Gm16244, Slc25a28, Erlin1, Chuk, Cwf19l1, Bloc1s2, ENSMUSG00000117958, Gm50337, Ndufb8, Gm50306, 4833438C02Rik, Slc68a1, Actr1a, Borcs7, Cnnm2,
Sh3pxd2a, Sfr1, Mir8090, Add3, Mxi1, ENSMUSG00000099746, Dclre1a, Nhlrc2, Adrb1, 4930449E18Rik, Fhip2a, B230217O12Rik, ENSMUSG00000043623, Fam204a, Cacul1, ENSMUSG00000092655, ENSMUSG00000117790, Dennd10, Zfp950, Prpf18, Phyh, Mcm10, ENSMUSG00000086430, 8030442B05Rik, Gm37975,
Il2ra, Pter, Gm13329, 4930426L09Rik, Pip4k2a, Il36a, Arrdc1, Zmynd19, Tubb4b, Uap1l1, Npdc1, C8g, Fbxw5, Edf1, Phpt1, Tmem250, Gpsm1, Inpp5e, Surf6, Surf4, Stkld1, Gm13397, Brd3os, Fcnb, Gtf3c5,
Ttf1, Setx, ENSMUSG00000089597, Sptan1, Kyat1, Lrrc8a, ENSMUSG00000100747, Nup188, Dolk, Crat, Ier5l, Nup214, Prrc2b, Golga2, Swi5, Bbln, Eeig1, Dpm2, Ak1, Fpgs, Cdk9, Mir2861, Mir3960, Stxbp1, Rpl12,
ENSMUSG00000085087, Zbtb34, ENSMUSG00000083503, Traf1, Rab14, ENSMUSG00000106994, Ttll11, Morn5, Ndufa8, Mrrf, Rbm18, Or1l4, Rc3h2, Mir5128, Dennd1a, Nr6a1, Wdr38, ENSMUSG00000085755, Rpl35, Arpc5l, Golga1, Arhgap15os, Gm13470, Gm13481, Epc2,
Rnd3, Rif1, Stam2, Fmnl2, Gm13546, Acvr1c, Pkp4, Ccdc148, Marchf7, Psmd14, ENSMUSG00000087794, Gm13590, Scn3a, Gm38377, Spc25, Ppig, Klhl23, Ssb, Mettl5, ENSMUSG00000085735, Tlk1, Dcaf17, Mettl8, ENSMUSG00000088066, Pdk1,
Cdca7, Sp3os, Scrn3, Cirsr, Atf2, Gm13668, ENSMUSG00000052371, Rps6-ps4, Hnrnpa3, Gm24574, Nfe2l2, E030042O20Rik, Agps, Ift70b, Ube2e3, Ctnnd1, Slc43a3, Fnbp4, Mtch2, Arfgap2, Chrm4, Phf21a, Cry2, Prdm11, Trp53i11,
Api5, Iftap, ENSMUSG00000085110, Gm13872, Abtb2, Caprin1, Gm13878, 4930547E08Rik, A930018P22Rik, Pin1rt1, Qser1, Mpped2, Ccdc34, Lpcat4, Slc12a6, ENSMUSG00000096764, Katnbl1, Emc7, Fmn1, ENSMUSG00000085448, Gpr176, Eif2ak4, Phgr1, Rpusd2, Gchfr,
Dnajc17, Zfyve19, Chp1, Rtf1, Mapkbp1, Ehd4, Capn3, Haus2, Lrrc57, Stard9, Cdan1, Ubr1, Tubgcp4, Pdia3, Catsper2, Bloc1s6, Bloc1s6os, Sqor, Dut, ENSMUSG00000085797, Fbn1, Shc4, Eid1, Ap4e1, Astl,
Fahd2a, Nphp1, Slc20a1, Gm56350, Nop56, Snord110, Mrps26, 4930473A02Rik, Adissp, ENSMUSG00000087405, Tmem230, Gpcpd1, Tmx4, ENSMUSG00000081243, Gm14210, ENSMUSG00000085504, Flrt3, Kif16b, Kif16bos, Pcsk2, Pcsk2os1, Rrbp1, Napb, Zfp120, Acss1,
Entpd6, Pygb, Gins1, Nanp, Snph, 6820408C15Rik, Zcchc3, Defb26, Tpx2, Ttll9, Dnmt3c, Mapre1, Bpifb9a, Bpifb9b, Cbfa2t2, Dynlrb1, Ncoa6, Edem2, Cpne1, Rbm12, Gm28036, Norad, Ndrg3, Rpn2, Mroh8,
Tgm2, Snhg17, Ralgapb, Sack1d, Top1, Gm25561, Gm11449, Pkig, Gm11455, Acot8, Zswim3, Zswim1, Ctsa, Neurl2, Pltp, Pcif1, Ncoa5, Cdh22, Ncoa3, Gm11464, Gm14267, Trp53rkb, Arfgef2, Cse1l, ENSMUSG00000085914,
Gm20431, Peds1, A530013C23Rik, ENSMUSG00000087684, Pard6b, ENSMUSG00000087648, Cass4, ENSMUSG00000087382, Pmepa1, Pmepa1os, Rab22a, Ppp4r1l-ps, Gnas, Prelid3b, Ppdpf, Fndc11, Gmeb2, Uckl1, C230057A21Rik, Zbtb10, Gm17806, Pag1, Fabp9, Gm37389, Zfand1,
Snx16, Gm8957, Sirpb1c, Pde7a, ENSMUSG00000048106, Hltf, Gm43674, Gm43672, Pld1, Actrt3, Phc3, Prkci, Ttc14, Fxr1, Gm43077, Dnajc19, Gm42692, Atp11b, Mccc1, Mccc1os, Acad9, Gm12534, Cetn4, Gm43439, Gm12564,
Spry1, Gm42922, Rps23-ps1, ENSMUSG00000106441, Ankrd50, Intu, Hspa4l, Larp1b, Pgrmc2, Gm26081, Noct, Naa15, Gm38160, Setd7, 5031434O11Rik, Maml3, Gm30074, Gm37170, Foxo1, Gm20402, Gm30292, Gm20750, Nhlrc3, Proser1, Supt20,
Spart, Gm42840, Gm43098, Rnf13, ENSMUSG00000106553, Sucnr1, B430305J03Rik, Mir8120, ENSMUSG00000103620, Shox2, Rsrc1, Gfm1, Mir15b, Mir16-2, Gm37193, Gm25846, Plrg1, Trim2, Fhdc1, Gm38241, Arhgef11, ENSMUSG00000093230, Mettl25b, Isg20l2, Gpatch4,
Mef2d, ENSMUSG00000103304, Lmna, Gm43737, Mtx1, Thbs3, Pbxip1, Chrnb2, Il6ra, Gm42809, Gatad2b, S100a13, S100a1, Gm42674, S100a10, Mrpl9, Oaz3, Pi4kb, Mir7013, Setdb1, Golph3l, Gm42671, Anp32e, Gm22027, H2ac21,
H3c13, Gm42743, Gm20628, H2bc18, ENSMUSG00000097041, ENSMUSG00000094812, ENSMUSG00000087610, Pias3, Bcl9, Gm5544, Notch2, Gm43189, Hsd3b5, Tent5c, Atp1a1, Trim33, Gm43066, Gm10964, Hipk1, Phtf1, Phtf1os, Magi3, Slc16a1, Wdr77, Atp5pb,
Gm42890, Ovgp1, ENSMUSG00000106093, Or11i1, Gstm4, Gm12500, Gm12523, Taf13, Prpf38b, ENSMUSG00000105509, S1pr1, Gm9889, Cdc14a, Dbt, Slc35a3, Ptbp2, Alg14, Abcd3, Synpo2, Gm15399, Camk2d, Gm42970, Fam241a, Egf, Gm43210,
Gm30484, Slc9b2, H2az1, ENSMUSG00000105676, Lamtor3, Gm43689, Rap1gds1, Bmpr1b, Pdlim5, 9530052C20Rik, Lmo4, Selenof, Hs2st1, Gm16325, Gm43468, 4930555A03Rik, Dnajb4, Fubp1, Usp33, Pigk, Rpl29-ps1, Gm40182, Gm24395, Rabggtb, ENSMUSG00000065463,
Gm43400, Cryz, Tyw3, Gm37324, Ankrd13c, Lrrc40, Gm43362, Bpnt2, Gm24337, Sdcbp, Gm11795, Ca8, Asph, ENSMUSG00000092724, Cfap418, ENSMUSG00000106355, Ndufaf6, Trp53inp1, Ints8, Virma, Gem, Pdp1, 1700123M08Rik, Otud6b, Tmem64,
Ripk2, Parail, Gm24978, Rmdn1, Wwp1, Coq3, Fbxl4, Gm11898, Gm11903, Bach2, Rragd, Ube2j1, 4933421O10Rik, Btf3-ps8, Spaca1, ENSMUSG00000084119, Rars2, Orc3, Zfp292, ENSMUSG00000056412, B4galt1, Aqp7, Ubap2, Myorg, Rpp25l,
Dnajb5, ENSMUSG00000096974, Ccdc107, Arhgef39, Fam221b, Tmem8b, Melk, Pax5, Slc25a51, Shb, Ncbp1, Tstd2, Anp32b, Nans, Trim14, Gm16731, Tbc1d2, Tgfbr1, Nr4a3, ENSMUSG00000093240, Slc44a1, Tmem38b, n-R5s185, Gm24177, Rad23b,
Klf4, Gm12519, Gm12520, Ptpn3, ENSMUSG00000085654, Mir3095, E130308A19Rik, Mup-ps18, Slc31a1, Fkbp15, Bspry, Pole3, 4933430I17Rik, Zfp618, Col27a1, Atp6v1g1, Tnfsf8, ENSMUSG00000080815, ENSMUSG00000082432, ENSMUSG00000099273, Snapc3, Psip1, Cntln, Acer2, Focad,
Ifna2, Gm13286, ENSMUSG00000086074, Ifna11, Ifna4, Gm49891, Mtap, ENSMUSG00000085835, Fggy, 0610025J13Rik, Gm12681, Atg4c, Itgb3bp, Pgm1, ENSMUSG00000081553, E130102H24Rik, Pde4b, Gm12710, Gm17662, Ttc22, Ssbp3, Cdcp2, Magoh, Zyg11b, Coa7,
Cc2d1b, Gm12743, Gm17354, ENSMUSG00000088014, Eps15, Foxd2, Foxd2os, Stil, Pdzk1ip1, Atpaf1, Nsun4, Gm12951, Ipp, Hpdl, Btbd19, ENSMUSG00000095676, ENSMUSG00000096280, St3gal3, Cdc20, Ybx1, Gm37817, Ppcs, Zmynd12, Foxj3, Frg2f1,
Hivep3, Rlf, Ppt1, Trit1, Pabpc4, Rragc, Gm12905, Inpp5b, Gnl2, Zc3h12a, Lsm10, Stk40, Trappc3, Zscan20, Phc2, Zfp362, ENSMUSG00000087575, Rbbp4, Zbtb8os, Ccdc28b, Gm23845, Spocd1, 1700003M07Rik, Pum1, Ptpru,
Snora16a, Snhg12, ENSMUSG00000105911, Snora73a, Snhg3, Gm23055, Med18, Sesn2, Gm12981, Ptafr, Eya3, Smpdl3b, Ahdc1, Gpatch3, Zdhhc18, Pigv, ENSMUSG00000085009, Cd52, Pdik1l, Runx3, ENSMUSG00000086884, Srsf10, Fuca1, Lypla2, Gm24362,
ENSMUSG00000059291, E2f2, Hnrnpr, Kdm1a, Hp1bp3, Iffo2, Aldh4a1, Gm13031, Sdhb, Cplane2, ENSMUSG00000048406, Dnajc16, Prdm2, Vps13d, Gm13226, Zfp268, Gm13239, Zfp984, Gm20707, Plod1, 2510039O18Rik, Ubiad1, Tardbp, Dffa, Kif1b,
Ctnnbip1, Slc25a33, Spsb1, Gm13067, Rere, Gm13091, Errfi1, 1700045H11Rik, Thap3, Klhl21, Gm9768, Zbtb48, Nol9, Tas1r1, Gm13096, Icmt, Rpl22, Nphp4, A430005L14Rik, Dffb, Cep104, Wrap73, Pank4, Gnb1, Mib2,
Tmem240, 1500002C15Rik, Vwa1, Acap3, Pusl1, Sdf4, B3galt6, AW011738, Plekhn1, Fam133b, Gm43017, ENSMUSG00000104891, Rps4x-ps, Mterf1a, Cldn12, Gtpbp10, Dbf4, Slc25a40, Dmtf1, ENSMUSG00000080875, Magi2, Armc10, Fbxl13, Kmt2e, ENSMUSG00000096832,
Tomm7, ENSMUSG00000095205, Slc4a2, Xrcc2, Paxip1, Ube3c, A230098N10Rik, Selenoi, ENSMUSG00000101678, Gtf3c2, Eif2b4, Snx17, Nrbp1, Gm9970, Ift172, Mrpl33, Fosl2, Yes1, Gm43693, Ywhah, Maea, Letm1, Poln, Haus3, Mxd4,
Gm15513, Tnip2, 4930478P22Rik, Trmt44, Afap1, Tada2b, Cfap184, Mrfap1, Gm43763, Zbtb49, Lyar, Clnk, Gm43456, Nkx3-2, Gm43020, Cc2d2a, Gm43181, Gm16014, ENSMUSG00000029089, Dhx15, 9230114K14Rik, Gm43199, Pcdh7, 4932441J04Rik, Dthd1,
ENSMUSG00000097668, ENSMUSG00000097640, ENSMUSG00000106205, ENSMUSG00000118495, Wdr19, Rfc1, Ugdh, Pds5a, 9130230L23Rik, Slc30a9, Yipf7, Guf1, ENSMUSG00000107291, Slain2, ENSMUSG00000052154, Sgcb, Gm43799, Usp46, Scfd2, Fip1l1, Gm6116, Gm18593, Gm43102, ENSMUSG00000107061, Tmem165,
Exoc1l, Exoc1, Cep135, Ppat, Paics, Hopx, ENSMUSG00000087541, Rufy3, Mthfd2l, Naaa, Gm43599, Stbd1, Gm43144, Naa11, ENSMUSG00000097516, ENSMUSG00000105801, Prdm8, Vamp9, Hnrnpd, Hnrnpdl, Sec31a, ENSMUSG00000088742, Gm19620, Cops4, ENSMUSG00000087786,
Coq2, Abraxas1, Gm43514, Nudt9, Gbp10, Gbp11, Lrrc8b, Lrrc8c, Rps15a-ps5, Zfp644, Gm28039, Glmn, Rpap2, 4930428O21Rik, Snord21, Gm22270, Mtf2, Tmem175, Gak, Gtpbp6, Zfp605, Chfr, Ankle2, ENSMUSG00000104970, Gm15559,
Gm42778, Gm43118, Srrd, Hps4, Lhfpl7, Sart3, Iscu, Gm17122, Gm42797, Ung, 4930515G01Rik, 4930519G04Rik, ENSMUSG00000107054, Coq5, Dynll1, ENSMUSG00000086368, 4930401G09Rik, Pxn, Rplp0, Gcn1, Gm14508, Pebp1, Fbxo21, ENSMUSG00000088085, Fbxw8,
Gm30657, Gm43051, Dtx1, Hectd4, Trafd1, Gm42020, Naa25, Erp29, Gm15546, Acad12, Pptc7, Gm15842, Ift81, Kdm2b, A930024E05Rik, Orai1, ENSMUSG00000106555, Rhof, Gm38102, Psmd9, Mir7647, Gm42651, Kntc1, Rsrc2, Ccdc62,
Hip1r, Vps37b, ENSMUSG00000106261, Gm43661, Ogfod2, ENSMUSG00000085433, Arl6ip4, Pitpnm2, Mphosph9, Mtrfr, Sbno1, ENSMUSG00000099144, Gm37415, Snrnp35, Rilpl1, Gtf2h3, Eif2b1, Atp6v0a2, Ccdc92, Zfp664, Dhx37, Aacs, Ran, Mmp17, Zfp11,
Mrps17, Nipsnap2, Sumf2, Tpst1, Kctd7, Rabgef1, Sbds, Castor2, Rcc1l, B230377A18Rik, Gtf2i, Bud23, Dnajc30, Vps37d, Baz1b, Gm15701, Mir7035, Cux1, Ift22, Vgf, Ap1s1, Ufsp1, Mir8116, Mospd3, ENSMUSG00000105408,
Nyap1, Spacdr, Pilrb1, Zkscan1, Zscan21, Cops6, Cnpy4, Taf6, Get4, C130050O18Rik, Snx8, Brat1, ENSMUSG00000093344, Foxk1, Fbxl18, Actb, Rnf216, Kdelr2, Gm20635, ENSMUSG00000105150, Tecpr1, Gm43267, Smurf1, Arpc1a, Usp12,
D5Ertd605e, Ubl3, ENSMUSG00000087647, Gm15409, ENSMUSG00000108207, Gm15411, Gm43150, B3glct, Gm43598, Stard13, Gm42642, Pon3, Sdhaf3, Gm26774, Mios, A430035B10Rik, Tmem106b, Samtor, Smim30, 1110019D14Rik, Foxp2, Gm44039, Tes, D830026I12Rik, Capza2,
Gm43533, Ing3, Fam3c, Gcc1, Snd1, Impdh1, Calu, Strip2, Ube2h, 1700095J07Rik, Copg2, ENSMUSG00000085321, Mkln1, Mkln1os, Slc35b4, Agbl3, Trim24, Mir7670, Rab19, Mkrn1, Gm10244, Agk, Try4, Trbv31, Trpv6,
Or2r2, Gm44032, Gm43873, Ezh2, Zfp956, Zfp777, ENSMUSG00000092928, Zfp467, Zfp862-ps, Lrrc61, Repin1, Gm44965, Gimap1, Gm28053, Gpnmb, Tra2a, Fam221a, Pals2, Hnrnpa2b1, Cbx3, Hoxa3, Gm28308, ENSMUSG00000102373, Hibadh, Creb5,
Chn2, ENSMUSG00000086946, Fkbp14, Ggct, Fkbp9, Pyurf, Lancl2, Gprin3, Gadd45a, ENSMUSG00000047905, Il23r, Igkv17-121, Igkv8-18, Rpia, Gm44110, Gm44130, Rmnd5a, Rnf103, Mrpl35, Usp39, 0610030E20Rik, Vamp5, Retsat, Elmod3, Gm15402,
Gm44166, Loxl3, Dok1, Pcgf1, Mogs, Bola3, Paip2b, Zfp638, Spr, Spr-ps1, Sfxn5, Rab11fip5, Pcbp1, ENSMUSG00000093162, Aak1, 2610306M01Rik, Gm44417, Antxr1, Gm44414, ENSMUSG00000108118, Cfap92, Cnbp, ENSMUSG00000107798, H1f10, Gm5577,
ENSMUSG00000106591, Gm44187, Rpn1, Abtb1, Gm15612, ENSMUSG00000089781, Nup210, Slc25a26, Suclg2, Gm44065, Tmf1, Uba3, Arl6ip5, ENSMUSG00000088699, Gm20696, Eif4e3, ENSMUSG00000107558, Rybp, Ppp4r2, Crbn, ENSMUSG00000107981, Itpr1, ENSMUSG00000100219, Creld1, Irak2,
Tatdn2, Raf1, Gm6227, Zfp637, Csgalnact2, Il17ra, Bcl2l13, Gm43916, Foxj2, Gm26826, Necap1, Gm44147, C1ra, C1s1, Atn1, Gm45234, Pianp, Chd4, Mir7045, Gm17808, Rad51ap1, Tigar, Ccnd2, Gm18995, ENSMUSG00000056771,
Pzp2, Gm44420, Klrb1b, Gm44511, 2310001H17Rik, Cd69, Olr1, Klri1, Gm6600, Gm21940, Smim10l1, Lrp6, Borcs5, Cdkn1b, Lockd, Gprc5a, ENSMUSG00000082691, Emp1, ENSMUSG00000089263, Eps8, Gm44106, Strap, Lmo3, Gm44013, Pyroxd1,
Spx, Ldhb, Etnk1, Bcat1, Etfrf1, Dnai7, Kras, Gm15706, Gm44428, Rassf8, Mrps35, Myadm, Prkcg, Gm9567, Ndufa3, Cnot3, Leng8, D030047H15Rik, Leng9, Ppp6r1, Gm44878, Isoc2a, Zfp524, Fiz1, Gm44973,
4632433K11Rik, U2af2, Gm45133, Zfp667, Zfp78, Zfp954, Gm44697, Vmn1r80, Zscan18, ENSMUSG00000109594, Zfp110, Zfp128, 1810019N24Rik, Mzf1, Obox3-ps7, Slc8a2, Slc1a5, Strn4, Mir3100, ENSMUSG00000089636, Polr1g, Ercc2, Gm45167, Clptm1, Apoc2,
Lncob1, Nectin2, Cblc, Gm16184, Zfp94, Irgc, Cd79a, Pou2f2, Mir7048, Dmac2, Mir3101, Shkbp1, Sptbn4, Sertad1, ENSMUSG00000108592, Zfp607b, Zfp974, Fbl, ENSMUSG00000109015, Timm50, Supt5, Zfp36, Gm44710, Pak4, Mrps12,
Sars2, Actn4, Ggn, Kcnk6, Wdr87, Zfp790, Zfp27, Zfp74, ENSMUSG00000063623, Zfp82, Cox7a1, Capns1, ENSMUSG00000109467, Proser3, Mir9769, Rbm42, Haus5, Gm21982, Gm44662, ENSMUSG00000097750, Mir7050, Scn1b, ENSMUSG00000099536, ENSMUSG00000104113, Gpi1,
Gm12758, ENSMUSG00000086526, Garre1, ENSMUSG00000108732, Pepd, ENSMUSG00000108333, Dpy19l3, Zfp507, E130304I02Rik, Uri1, 1600014C10Rik, Plekhf1, Zfp939, ENSMUSG00000046372, Gm33989, 2610021A01Rik, Zfp141, ENSMUSG00000070606, Zfp819, Siglece, Klk1b7-ps, Klk1b18-ps, Ptov1, Scaf1, Snord35b,
Rps11, Rpl13a, Dkkl1, Slc6a16, Trpm4, Ppp1r15a, Cyth2, Gm45444, Kdelr1, Emp3, Nomo1, Saal1, Svip, Nipa2, ENSMUSG00000087178, Gm17984, Ube3a, Gm44829, Fan1, Mphosph10, Mcee, Nsmce3, Tars3, Snrpa1, Chsy1,
Synm, Chd2, Gm44734, ENSMUSG00000089522, Akap13, Abhd2, ENSMUSG00000108387, Plin1, Pex11a, Wdr93, Gm44950, Sema4b, Vps33b, Unc45a, Crtc3, Gm45845, Efl1, Saxo2, ENSMUSG00000084462, 4933406J10Rik, ENSMUSG00000030636, ENSMUSG00000109383, Tmem135, Gm44861, ENSMUSG00000062235,
Crebzf, Gm45183, ENSMUSG00000108826, Pcf11, ENSMUSG00000074024, Nars2, C230038L03Rik, Gm44975, Arrb1, Pgm2l1, Ppme1, C2cd3, Coa4, Rab6a, Arhgef17, Atg16l2, Art2b, Clpb, Gm45319, Folr1, Lamtor1, ENSMUSG00000109756, Trim68, Gm45527, Or52z1,
Gm24846, Trim5, Gm45885, Rrp8, Tpp1, Gvin2, Gvin1, Or2d2b, Ppfibp2, Gm45375, Lmo1, Ipo7, Zfp143, ENSMUSG00000073867, Swap70, Sbf2, ENSMUSG00000099803, Eif4g2, Usp47, Rras2, Pde3b, 4933406I18Rik, Cyp2r1, Gm45017, Pik3c2a,
ENSMUSG00000108461, Xylt1, Gm45153, Syt17, Knop1, Iqck, Ldaf1, ENSMUSG00000109445, Uqcrc2, Gm45112, Igsf6, Cog7, Gm44987, Plk1, ENSMUSG00000086942, Rbbp6, ENSMUSG00000108452, Sh2b1, Sgf29, 2510046G10Rik, Gdpd3, Ypel3, ENSMUSG00000055323, Gm57854, Zfp747,
Srcap, 1700008J07Rik, Bcl7c, Mir762, Gm45204, Prss8, Prss36, ENSMUSG00000108437, ENSMUSG00000108531, Gm44850, Rusf1, ENSMUSG00000108614, Gm43580, Mcmbp, Tacc2, Bub3, Gm10584, Gm44891, Gm35147, Lhpp, Fam53b, Eef1akmt2, Zranb1, Fgfr2, Ctbp2,
D7Ertd443e, Ppp2r2d, Mapk1ip1, Adam8, Zfp511, Tubgcp2, Mtg1, Or13a19, ENSMUSG00000110092, Taldo1, Cd151, Gm10575, Mob2, Syt8, Tspan32, Gm28821, Nap1l4, Tnfrsf26, E230032D23Rik, Ppfia1, Fadd, LTO1, Bc1, Gm16180, Pex11g,
Mcoln1, Xab2, Pet100, Fcor, Gm39121, Timm44, ENSMUSG00000087876, Arglu1, Mir7654, Irs2, ENSMUSG00000096957, Naxd, Ankrd10, Mir7238, Tubgcp3, 4931415C17Rik, ENSMUSG00000081951, Grtp1, ENSMUSG00000099338, Slc9d1, Dcun1d2, Cdc16, Gm24698, ENSMUSG00000104767, Kbtbd11,
Agpat5, Gm45493, Gm21769, 6820431F20Rik, 2610005L07Rik, Defb9, Nek5, Slc25a15, 1810012K16Rik, Smim19, Slc20a2, Ank1, Gm15816, Adam9, Htra4, Plpp5, Pomk, Gm45250, Brf2, Rnf122, Mak16, Ubxn8, Gsr, Gtf2e2, ENSMUSG00000049476,
Saraf, Gm8291, ENSMUSG00000110130, Ppp1r3b, Gm45469, Gm35021, Cldn23, Lonrf1, AI429214, Tusc3, Fgf20, Micu3, Mir7666, B430010I23Rik, Pcm1, Slc25a4, Gm45253, Cenpu, ENSMUSG00000109944, Spcs3, ENSMUSG00000109797, ENSMUSG00000110252, Naf1, ENSMUSG00000087266, Gm15656,
Ints10, Zfp781a, ENSMUSG00000110514, Pbx4, Gatad2a, Sugp1, Mau2, Tmem161a, Slc25a42, Armc6, Sugp2, Cope, Ddx49, Klhl26, Rex1bd, Uba52, Jund, ENSMUSG00000080058, Rab3a, Mast3, Ocel1, Abhd8, Pgls, Jak3, Zfp961,
Rab8a, Gm16091, Fam32a, Klf2, ENSMUSG00000097000, Med26, Sin3b, Large1, Prmt9, Zfp827, Gm45602, Anapc10, Abce1, Smarca5, Il15, Rnf150, Gm45449, Scoc, Tecr, Ddx39a, Mir1668, Rfx1, C330011M18Rik, G430095P16Rik, ENSMUSG00000092826,
Junb, Man2b1, Dnaja2, Lonp2, Siah1a, ENSMUSG00000074178, Gm24781, Zfp423, Brd7, Chd9, Rbl2, Rpgrip1l, Fto, Gm28516, ENSMUSG00000109669, Mt1, Herpud1, Gm15890, Arl2bp, Ccl17, Dok4, Csnk2a2, ENSMUSG00000110661, Slc38a7, Got2,
Tk2, Cklf, Gm33023, ENSMUSG00000099465, Tradd, Fbxl8, Agrp, Gm5914, Cenpt, Pla2g15, Tango6, Utp4, Chtf8, Derpc, Vps4a, Cyb5b, Nob1, Zfhx3, Zfp821, Phlpp2, Gm17344, St3gal2, Ddx19a, Ddx19b, ENSMUSG00000084808,
Cfdp1, Adat1, Clec3a, ENSMUSG00000089723, Maf, Gcsh, Gan, Cmip, Hsbp1, Osgin1, Mbtps1, Meak7, Gm38379, Mir7687, Irf8, Mthfsd, Fbxo31, Slc7a5, Gm37497, Zfpm1, Rnf166, Ctu2, Acsf3, Gm39271, 2810013P06Rik,
Fanca, Gm38092, Abcb10, Pgbd5, 2310022B05Rik, Sprtn, Exoc8, Map10, Coa6, Irf2bp2, Gm32856, Gm17535, Kbtbd3, Aasdhppt, Casp4, Casp12, Cfap300, Sesn3, Gm47321, Gm47319, ENSMUSG00000111540, Fut4, 1700012B09Rik, Mre11a, Ankrd49,
Med17, Cep295, Slc36a4, Ubtfl1, Mbd3l1, Or7e177, Zfp266, Eif3g, Dnmt1, Icam5, Mir1900, Gm47079, Fdx2, Gm49373, Slc44a2, Tmed1, Mir1946b, Smarca4, Ccdc159, Tmem205, Zfp653, Gm16845, Gm49318, Elof1, ENSMUSG00000111856,
Anln, Herpud2, Gm29642, Septin7, Eepd1, Gm25346, Vps26b, Ncapd3, Gm48796, Nfrkb, Arhgap32, Gm38346, Gm31871, 4930581F22Rik, Rpusd4, Sir2l1, Ddx25, Pus3, Hyls1, Pate2, Pate1, Or8b55, Gm47085, Or8g2, ENSMUSG00000111189,
Bsx, 1700063D05Rik, Oaf, Hinfp, Hyou1, ENSMUSG00000111088, ENSMUSG00000060380, Gm47205, Cxcr5, Ddx6, Gm3953, Gm24166, Kmt2a, ENSMUSG00000110773, Ube4a, Mpzl2, Gm47596, Cep164, Sidt2, Gm47161, Usp28, Tex12, Dlat, Fdxacb1, Cfap68,
Rdx, 4930550C14Rik, Acat1, Skic8, Fbxo22, Nrg4, Tmem266, Isl2, Gm17226, Scaper, Gm7435, Gm37842, Lingo1, Imp3, Sin3a, Ppcdc, Scamp2, Stoml1, Nptn, Hexa, Celf6, Pkm, ENSMUSG00000095956, Tle3, ENSMUSG00000074256,
Glce, Mir5133, Cln6, Iqch, ENSMUSG00000095892, Parp16, Rbpms2, Oaz2, Zfp609, Aph1b, Gm22145, Ice2, Gtf2a2, Sltm, Mindy2, Gm10642, Adam10, Aqp9, Myzap, Gm19353, Gm17828, Mapk6, 4933433G15Rik, Mlip, Gclc,
Elovl5, ENSMUSG00000065037, C920006O11Rik, Mto1, Gm17324, Senp6, Irak1bp1, ENSMUSG00000111839, 4930554C24Rik, Gm48833, Ube3d, Rwdd2a, Pgm3, Cyb5r4, 4930524O08Rik, Plscr4, Atp1b3, Gm50488, Rasa2, Zbtb38, Pxylp1, Mrps22, ENSMUSG00000111258, Stag1, Pccb,
Ky, Amotl2, Srprb, Gm29154, Uba5, Acad11, ENSMUSG00000099773, Nudt16, Gm37582, Wdr82, Dusp7, Gm37612, Gm23595, Hemk1, ENSMUSG00000102324, Gnai2, Traip, Gm20661, Rnf123, Apeh, 4930447F24Rik, Usp4, Klhdc8b, Ccdc71, Qrich1,
Dalrd3, Nckipsd, Slc26a6, Uqcrc1, Kif9, Klhl18, Gm42470, Lrrfip2, Cmtm8, ENSMUSG00000098127, Cmc1, Gm17399, Wdr48, Gm2449, Gorasp1, Ttc21a, Gm24044, Ctnnb1, Higd1a, ENSMUSG00000111079, Cyp8b1, Gm39465, Abhd5, Gm47136, Tcaim,
Sacm1l, Gm47171, Lztfl1, Ccr3, 2010315B03Rik, Gpkow, Praf2, Otud5, Tbc1d25, Dynlt3, ENSMUSG00000081461, 1810030O07Rik, 5730405O15Rik, Ddx3x, Kdm6a, ENSMUSG00000082855, Dock11, Slc25a43, Steep1, Ube2a, Nkrf, Rpl39, Zbtb33, C1galt1c1, Stag2,
Gm37564, Ocrl, Aifm1, Hprt1, Mospd1, Rbmx, F9, Xlr3b, F8a, Gm8501, L1cam, Irak1, Mir718, Mir5132, Emd, Gm14846, Gdi1, Gab3, Prkx, H2al1q-ps, Tab3, Arhgef9, Gm9051, Yipf6, Gm14832,
Pdzd11, Kif4, Gm50476, ENSMUSG00000098262, Magt1, Taf9b, Brwd3, 2810403D21Rik, Hmgn5, Apool, Mir3112, ENSMUSG00000102207, Armcx6, Tceal9, Tceal1, Il1rapl2, ENSMUSG00000081869, Tsc22d3, Tmem164, Alg13, Lhfpl1, ENSMUSG00000081187, Apex2, Gm15161, Huwe1,
Ribc1, Smc1a, Kantr, Ubqln2, Nbdy, ENSMUSG00000109128, Gm25429, ENSMUSG00000081364, ENSMUSG00000077743, Mbtps2, Gm15168, Rps6ka3, Phka2, Rs1, Gm15201, Rbbp7, Txlng, Ace2, Gm22023, Asb11, Fancb, Gm1720, ENSMUSG00000089434, Gm15261, Hccs,
Gm15246, Gm15726, Eif2s3y, Ddx3y
